edaravone
Homo sapiens, DSigDB

Evidence: text mining of abstracts

Genes named with it (18):
- IL1B (interleukin 1 beta): PMID 20350432, 20350432, 24377193, 19795501, 19795501
- DNTT (DNA nucleotidylexotransferase): PMID 23628221, 22110078, 21849425, 22362184, 21330607, 20553915
- AURKB (aurora kinase B): PMID 23325603, 20670106, 23562504, 20553915, 21241747
- MAPK3 (mitogen-activated protein kinase 3): PMID 21177174, 21177174, 20398468, 20398468, 23562504, 24897298
- PLAT (plasminogen activator, tissue type): PMID 21706826, 21967833, 23507462, 23507462, 20887680, 21421331
- IL6 (interleukin 6): PMID 24704101, 21330607, 24554039, 24554039, 24784876, 23561970
- GPX1 (glutathione peroxidase 1): PMID 22781141, 22310070, 23932983, 24804965, 24036063
- MPO (myeloperoxidase): PMID 19694712, 20035747, 22484827, 21436720, 22101076, 22963552
- DECR1 (2,4-dienoyl-CoA reductase 1): PMID 23236515, 22268705, 20815771, 19958807, 22302021
- ABCA1 (ATP binding cassette subfamily A member 1): PMID 22757651, 23859332, 20815771, 23353793, 21241747
- BDNF-AS (BDNF antisense RNA): PMID 19840779, 23548124, 24194776, 23562504, 24897298
- CASP3 (caspase 3): PMID 22126765, 23899611, 24706298, 21310909, 23127846, 20806394
- MMP9 (matrix metallopeptidase 9): PMID 24820542, 24820542, 24739406, 24739406, 24070193, 22341578
- LDHA (lactate dehydrogenase A): PMID 22587924, 20398467, 20398467, 24098758, 23393032, 23562504
- RHO (rhodopsin): PMID 21303692, 22110078, 21849425, 22362184, 20553915, 24897298
- BCL2 (BCL2 apoptosis regulator): PMID 20931780, 23253171, 21310909, 23127846, 24225235, 23560721
- TNF (tumor necrosis factor): PMID 21415574, 21415574, 21215657, 20815771, 19795501, 19795501
- SLC7A1 (solute carrier family 7 member 1): PMID 22781141, 23030646, 19958807, 19958807, 23639246, 24804965
